ZNF222 (zinc finger protein 222)
Homo sapiens, ChEA3 tissue library, circulatory

Content: genes co-expressed with the factor in samples of this tissue

Co-expressed genes (300):
SARS1, ATF4, TARS1, SLC3A2, OXSM, ADPRM, FBXO4, TRIT1, ZSCAN21, ZNF256, MAIP1, PRPSAP2, YARS1, MTHFD1L, KCMF1, C18ORF21, MED8, FCF1P2, ZNF155, MRPS35, PPP1R8, ZNF625-ZNF20, MARS1, IFTAP, SHLD3,
PAIP1, ZNF622, RMC1, ZNF416, HARS2, IFT52, AATF, RP11-453E17.3, ZNF263, POLR3C, RP11-111K18.1, SNX7, PES1, HSPA9, EIF3M, YRDC, DRG1, PSMA5, BBS12, C16orf46, CLTA, COPS3, PIERCE2, PIP5K1A, PCGF1,
DUSP12, LANCL2, KARS1, HSF2BP, PDCD6, SEC23B, GHITM, TIGD6, SLC25A38, WDR45B, BUD31, YBEY, TFB2M, RTF2, SELENOF, ATG101, STX18, ODAD4, RPN2, KTI12, KRT8P12, EIF2S2, TIGD7, TRIM39, ALKBH2,
AMACR, RP11-27I1.4, ATP6V1E1, TPD52L2, CUL1, PWP1, ETF1, ZNF223, ZNF239, AIMP2, LRRC42, FAF2, ENTR1, CHMP5, AARS1, PSMC2, GARS1, EEF1B2, AK8, EEF1D, HDAC3, UTP14A, CFAP53, YKT6, EIF4A1,
DNAJB11, PRPF18, NME2, PSMG1, BOD1, POLDIP2, ALG2, LRRC23, STYXL1, PEX7, CYP27B1, DDX41, TBCB, SMOX, LRRC59, WDR46, ZNF77, DCTN3, ACP1, DPM1, CCNQ, NOXRED1, LCMT1, FTSJ1, GOLGA5,
PSMD8, MORF4L2, RPS10, CPSF3, TSR1, ALKBH3, AC108463.2, KCTD5, PEX5, STRAP, ZSCAN9, RPL17, SART1, EIF3D, CDC123, ADPRS, STX5, KRT10-AS1, RRP9, TXNRD3, RWDD2A, PRKAG1, MTCH2, PIP4K2C, NSUN2,
FTSJ3, PPIB, CTC-471F3.5, RUVBL1, LNP1, DNTTIP1, DKC1, C8orf48, MRM2, ZNF311, ULBP1, ALKBH1, OTUD5, RHPN2, TMX2, TIMM23, APOM, GTF3A, RNF25, TLCD3A, GLT8D1, NARS1, PARN, GORAB, RASSF1,
ZSCAN26, RAB34, SETD9, PRDX4, RSPH4A, EMC9, MIS12, ASNSD1, DHX16, OPTN, EIF3B, SWI5, PSMB7, RPL19, SNX24, PLAC8L1, CFAP20, RPL11, ZNF408, TFAP2E, VTI1B, SRR, MRM3, PARK7, ZNF30,
FAM220A, GUCA1B, PLK2, TRMT61A, UQCRH, PREB, EBNA1BP2, SURF1, SDHB, ZW10, ZNF473, DNAJC11, NARS2, POLR2C, TXNDC12, RP11-187C18.3, ZNF32, CARS1, PRKRIP1, AVEN, MRPL49, LRIF1, CTD-2331H12.5, MMADHC, CDK20,
AGA, RIPK1, NAXD, PSMD4, MTCH1, ZNF112, ZKSCAN5, KRT8P33, GOLPH3, BRMS1, LTV1, UXT, MRGBP, CNTF, CETN2, ZNF613, EIF3I, TRIB3, PJA1, EIF3G, NHEJ1, FECH, MUL1, NDUFS4, ARPC3,
CSTF2, SLC52A2, RPS12, FAM86C1P, SUPT5H, S100A6, NOC2L, MRPL9, KIAA0753, VDAC2, C1GALT1C1L, ALG1, TRAF4, CCT8, RP11-686D22.3, C1QBP, TBL2, DIABLO, CLPTM1L, BTF3L4P2, FBXO41, ENDOU, SYNGR3, MAPKAP1, SLC7A5,
TMED6, AAMP, DDX19B, XRN2, NKAPL, DERL1, MORN2, MRPL37, CCT2, PRMT5, CNPPD1, SLC10A5, DORIP1, VASP, DDX47, WDR88, NOP2, EPRS1, RPL8, WHR1, HSBP1L1, DDX28, RNF185, UTP25, TOM1L1
